Aplasia of the 1st metacarpal
Homo sapiens, Human Phenotype Ontology gene annotations

Absent first metacarpal (long bone) of the hand.

Identifier: HP:0010035
Synonyms: Absent 1st long bone of hand; Absent first metacarpal
Parent terms: is a Partial absence of thumb; is a Aplasia/Hypoplasia of the 1st metacarpal; is a Aplasia of metacarpal bones; is a Aplasia of the proximal phalanges of the hand

Genes with this phenotype in their diseases (8):
- TBX5 (T-box transcription factor 5): Holt-Oram syndrome (OMIM:142900, 3/3)
- XRCC2 (X-ray repair cross complementing 2): Fanconi anemia complementation group U (OMIM:617247, 1/1)
- TRIO (trio Rho guanine nucleotide exchange factor): Micrognathia-recurrent infections-behavioral abnormalities-mild intellectual disability syndrome (ORPHA:476126, occasional)
- FIG4 (FIG4 phosphoinositide 5-phosphatase): Yunis-Varon syndrome (ORPHA:3472, frequent)
- SHH (sonic hedgehog signaling molecule): Isolated radial hemimelia (ORPHA:93321, very frequent)
- LMBR1 (limb development membrane protein 1): Isolated radial hemimelia (ORPHA:93321, very frequent)
- VAC14 (VAC14 component of PIKFYVE complex): Yunis-Varon syndrome (ORPHA:3472, frequent)
- FANCD2 (FA complementation group D2): Fanconi anemia complementation group D2 (OMIM:227646, 2/29)
